Organism: Candida dubliniensis CD36
Source: Gene Ontology annotations
Aspect: biological process
Evidence codes: IEA electronic annotation

Genes annotated directly (1):
- CD36_20950 (U4/U6-U5 snRNP complex subunit): acts upstream of or within, IEA

GO term: spliceosomal tri-snRNP complex assembly
The formation of a tri-snRNP complex containing U4 and U6 (or U4atac and U6atac) snRNAs and U5 snRNAs and associated proteins. This includes reannealing of U4 and U6 (or U4atac and U6atac) snRNAs released from previous rounds of splicing to reform the U4/U6 snRNP (or U4atac/U6atac snRNP) as well as the subsequent association of the U5 snRNP with the U4/U6 snRNP (or U4atac/U6atac snRNP) to form a tri-snRNP that is ready to reassemble into another spliceosome complex.
Identifier: GO:0000244
Synonyms: assembly of spliceosomal tri-snRNP; spliceosomal tri-snRNP assembly
Parent terms: is a spliceosomal snRNP assembly
